GO term: sphinganine-1-phosphate metabolic process
Species: Rattus norvegicus
Database: Gene Ontology annotations
Description: The chemical reactions and pathways involving sphinganine-1-phosphate, the phosphorylated derivative of D-erythro-2-amino-1,3-octadecanediol.
Identifier: GO:0006668
Synonyms: dihydrosphingosine-1-phosphate metabolic process; dihydrosphingosine-1-phosphate metabolism; sphinganine-1-phosphate metabolism
Parent terms: is a phospholipid metabolic process; is a sphingolipid metabolic process
Child terms with annotated genes: sphinganine-1-phosphate biosynthetic process (1)
Aspect: biological process
Evidence codes: ISO sequence orthology

Genes annotated directly (1):
- Sgpp1 (sphingosine-1-phosphate phosphatase 1): acts upstream of or within, ISO

Further genes annotated to more specific terms (1):
- Sphk2 (sphingosine kinase 2)
